Organism: Drosophila melanogaster
Source: FlyBase phenotype annotations (phenotypic class, or the anatomical structure affected)

Genes whose perturbation gives this phenotype (3):
- Dr (Drop): Dr<Δ68> PMID:9486795
- insc (inscuteable): insc<P49> PMID:9450926
- numb (numb): numb<S52F> PMID:16139215; numb<unspecified> PMID:9739121; numb<1> PMID:9450926; 2 more

Phenotype: muscle cell of abdominal 4 dorsal oblique muscle 1
Any muscle cell (FBbt:00005074) that is part of some abdominal 4 dorsal oblique muscle 1 (FBbt:00058597).
Identifier: FBbt:00000784
Synonyms: A4 DO1 cell
Parent terms: is a muscle cell of A1-7 dorsal oblique muscle 1; is a abdominal 4 dorsal oblique muscle cell; part of abdominal 4 dorsal oblique muscle 1
